# TSC22D4

Organism: Homo sapiens
Source: Enrichr library Enrichr Submissions TF-Gene Coocurrence
Set type: genes that most often occur with a transcription factor in gene lists submitted by users
Resource: http://amp.pharm.mssm.edu/Enrichr

Genes (299):
DDAH2, IRF7, CD81, LAPTM5, MT2A, STAT1, CDC42EP1, VCL, CTSZ, CNN2, ZCCHC24, FADS1, SREBF1, SH3BGRL3, CIRBP, COTL1, TAPBP, RHOG, LRP10, LGALS3, MAP7D1, EEF2, MRPS7, CITED2, NDRG1,
TLN1, CTSD, DDR2, UCP2, RHOB, AHNAK, BCL6, RNH1, RARA, FKBP8, LASP1, LAMB2, ARHGEF2, EHBP1L1, LY6E, RPS6KA4, FOSL2, NIBAN2, LRP1, KLF2, NDRG2, ZFP36L1, LGALS3BP, PDLIM4, EPN1,
CDKN1A, CORO1B, HTRA1, LZTS2, ARHGDIA, PFKFB3, GPC1, SSBP4, TNIP1, PSAP, TNS1, ABCA1, MRPL41, DPYSL2, TSPAN4, NHERF1, PHGDH, BHLHE40, CELSR1, FOS, EFHD2, ABCB1, PNPLA2, PABPC1, CEBPD,
JUNB, PRNP, GADD45B, LRRFIP1, DDOST, HSPA5, PIGU, GNAI2, FSCN1, PSMB8, SDF2L1, TUBA1A, FTH1, PXDN, SORBS3, DUSP6, SGK1, PLTP, TAGLN2, EFNA2, TXNIP, TCIRG1, NCOR2, H1-2, CSRP1,
UBC, SYNGR2, HHAT, BAG3, ZYX, EIF4EBP1, TSPO, GRN, LRIG1, GAPDH, CSTB, CTSB, EGR1, PFN1, CCND3, LSP1, POLR1G, JUND, TGFB1, PIM3, GLUL, ZBTB7A, RPS6KA1, CTDSP1, ADD3,
TINAGL1, PHLDB1, CCDC85B, FASN, RALGDS, RRAS, PLIN3, MMP14, ALDOA, MARCKS, WNK1, CAPG, TFEB, YPEL3, TTYH3, NOTCH1, GPX1, LFNG, SAT1, SQSTM1, NFIC, CIC, MAPK3, RPS2, PPP1R15A,
PRKCSH, DNPEP, APOE, FANCA, FURIN, MRTFA, TRIM28, ANXA2, TUBA4A, EZR, NFKBIA, ACTG1, CTDSP2, GSN, ZMIZ1, BCL9L, DBN1, ANXA5, MFGE8, PDLIM2, INF2, SUN2, JUN, HSPA8, KLF13,
ID3, SORL1, PDPK1, NR4A1, PLEC, PTP4A3, ID1, B2M, IFITM3, HSPB1, CORO1A, JUP, IRF1, CLIC1, PLXNB2, COL18A1, HPCAL1, SERPINE2, BTG2, S100A10, CTSA, MID1IP1, PDLIM7, S100A4, NCOA3,
GAA, SOCS3, ARHGAP45, NEURL1, PBXIP1, LITAF, ID2, CLU, CYBA, MYO18A, PRG2, TUBB, SIPA1, SPARC, MARCKSL1, CD82, CD9, RPL18, ZFP36, PDCD4, MLF2, IRS2, RHOC, FLNA, ITPKB,
CXXC5, COLEC11, PPDPF, PKM, ISG15, KLF6, ITM2C, BCL3, GPX4, MIDN, MVP, BSG, MRPS12, VASP, DUSP1, RELA, PIGQ, PKN1, TGM2, GDF15, PTPN1, MEF2D, CD44, TSC22D3, VIM,
BTG1, PFKL, TRAF3, AGRN, SMIM29, SOX4, ARPC1B, CEBPB, TNS3, CKB, EPRS1, PRKCD, SHISA5, MYH9, IER2, RABAC1, MKNK2, PLD3, CFL1, ACTB, HMGA1, NPPC, HOOK2, SRCAP, CAVIN1,
GNB2, S100A6, ATP5F1D, HOOK1, NPDC1, SDC4, PPP1R18, DDIT4, CAPN1, CST3, NAPSA, GRINA, TSC22D1, STAT3, CRIP2, DBP, LRCH4, LMNA, SBNO2, TNFRSF1A, RNPEPL1, AHDC1, LGALS1, ZFP36L2
